Organism: Homo sapiens
Source: Orphanet rare diseases and associated genes

Associated genes (1):
- COASY (Coenzyme A synthase): disease-causing germline mutation(s), PMID:30089828 PMID:36495139

Disease: Pontocerebellar hypoplasia type 12
A lethal form of pontocerebellar hypoplasia characterized by prenatal onset of microcephaly, hypoplasia of the cerebellum, brainstem, and spinal cord, dysmorphic craniofacial features such as sloping forehead and micrognathia, and multiple contractures. Supratentorial atrophy has also been reported.
Identifier: ORPHA:611256
Parent terms: is a Pontocerebellar hypoplasia; is a Arthrogryposis multiplex congenita
